Gene set: Micromelia
Species: Homo sapiens
Database: Harmonizome dataset DisGeNET Gene-Disease Associations
Description: The presence of abnormally small extremities. (Human Phenotype Ontology, HP_0002983)
Link: https://www.disgenet.org/browser/0/1/0/C0025995
Set type: disease
Association: gene-disease associations curated from genetic association studies
Measurement: genetic association by data aggregation from genome-wide association and other genetic association studies

Genes (102):
IFT81 ERGIC1 FGFR2 CUL7 DHCR7 EXT2 FGFR3 SETD5 B3GALT6 WNT5A FLNA GLI1 KIAA0586 PRKAR1A GDF5 ACTB ADAMTS2 EXT1 SMC1A FZD2 COL9A3 FN1 OBSL1 ACP5 CILK1
LBR LIFR PTH1R IDH1 ALPL TTC21B PDE4D FLNB LRP4 WNT7A HDAC8 DYM ANTXR2 IFT80 WDR35 HHAT CDKN1C BMPR1B CD96 CEP120 POLE KIF22 APC HSPG2 INPPL1
COL11A1 SLC35D1 TCTN3 COL9A2 SHOX IFT43 PHGDH SMC3 CCDC8 MATN3 NIPBL COL2A1 DVL3 IFT172 KMT2A PSAT1 EXOC6B CRTAP HYLS1 DYNC2LI1 DONSON IFT140 DHCR24 EVC2 DDRGK1
COMP DDR2 DYNC2I2 COL11A2 IDH2 CANT1 GPC6 PUF60 SERPINH1 PAM16 B3GLCT TRPV4 DYNC2H1 EVC SLC26A2 RAD21 TRIP11 KIF7 PCNT COL9A1 ACAN NBAS IHH WDR19 GLI3
DYNC2I1 DVL1
